# GO0032609 interferon gamma production

Organism: Mus musculus
Source: miEAA, miRWalk GO mature

microRNAs (3):
mmu-let-7e mmu-let-7e-5p mmu-miR-425-5p
